T63-Testes Consensus
Rattus norvegicus, Enrichr library MoTrPAC 2023

Set type: genes responding to endurance training in rat tissues
Resource: https://motrpac-data.org/

Genes (106):
AABR07019086.1, AABR07031611.1, AABR07066201.1, AABR07068674.1, Aard, Acrbp, Adh6, Afap1, Ahnak, Aoc3, Atxn2l, Bgn, Bspry, C13h1orf115, C1s, C5h1orf216, Cald1, Cavin1, Cd163, Cdh11, Cfap126, Cfap65, Cfap97d1, Cmtm1, Col4a1,
Col4a2, Col4a3, Col4a4, Col4a5, Cox8c, Cp, Cped1, Cybb, Cyp26b1, Dis3, Dkkl1, Dlec1, Dmd, Dmrtb1, Drap1, Fbn1, Fbxo24, Fgl2, Flna, Foxp4, Gatc, Ggn, Herpud1, Hspg2, Igf1,
Itga1, Itgb1, Itgbl1, Jak2, Knop1, Lama2, Lamb1, Lamc1, Lamc3, Lctl, Leng8, LOC103694487, Lpl, Matn2, Mrc1, mt-Atp6, mt-Co1, mt-Co3, mt-Cytb, mt-Nd1, Myh11, Myh9, Myocd, Neurl1, Nid1,
Noxred1, Nrp1, Ogn, Pde5a, Prm2, Rab10, Reep2, Reep6, RGD1563302, Rock2, Scaf4, Serpina1, Slfn5, Slit3, Smcp, Sorbs1, Xdh, Spata3, Sptbn1, Stab1, Stpg4, Tesk1, Tgfbr2, Tln1, Tmsb10-ps6,
Tsacc, Ubb, Utrn, Wbp11, Ybx3, Zmiz2
